Organism: Homo sapiens
Source: PTMsigDB
Category: kinase substrate sites from in vitro kinase-to-phosphosite screens

Substrates and sites (142):
- A0A0X1KG71: S23
- A0A2R8YCW1: S579
- ACACA (acetyl-CoA carboxylase alpha): S1762
- AIFM1 (apoptosis inducing factor mitochondria associated 1): S96
- ALDH16A1 (aldehyde dehydrogenase 16 family member A1): S499
- ALDOC (aldolase, fructose-bisphosphate C): S45
- ANXA4 (annexin A4): S125
- ANXA5 (annexin A5): S116; T8
- ARHGEF10 (Rho guanine nucleotide exchange factor 10): S1169
- ATP5F1A (ATP synthase F1 subunit alpha): S76
- ATXN2L (ataxin 2 like): S273
- BRAF (B-Raf proto-oncogene, serine/threonine kinase): S446
- CAPZA1 (capping actin protein of muscle Z-line subunit alpha 1): S9
- CARS1 (cysteinyl-tRNA synthetase 1): S395
- CCT2 (chaperonin containing TCP1 subunit 2): S470
- CDC42EP4 (CDC42 effector protein 4): S239
- CDK12 (cyclin dependent kinase 12): S1053
- CDK13 (cyclin dependent kinase 13): S1048
- CHLSN (cholesin): S97
- CHORDC1 (cysteine and histidine rich domain containing 1): T199
- CKB (creatine kinase B): S128; T322
- CLASP1 (cytoplasmic linker associated protein 1): S254
- CLIC1 (CLIC family member 1): S211
- CLINT1 (clathrin interactor 1): S163; S173
- CLTC (clathrin heavy chain): S751
- CNOT12 (CCR4-NOT transcription complex subunit 12): S936; S1383; S1533
- CNOT2 (CCR4-NOT transcription complex subunit 2): S242; T246
- COLGALT1 (collagen beta(1-O)galactosyltransferase 1): S607
- COPB1 (coat protein complex I subunit beta 1): S638
- CTNNA1 (catenin alpha 1): S655
- CTPS1 (CTP synthase 1): S574
- DCTPP1 (dCTP pyrophosphatase 1): S150
- DDX17 (DEAD-box helicase 17): S593
- DDX3X (DEAD-box helicase 3 X-linked): S594
- DHX9 (DExH-box helicase 9): S449
- DUS3L (dihydrouridine synthase 3 like): T240
- DUT (deoxyuridine triphosphatase): S243; S248; T127; T239
- EEF1D (eukaryotic translation elongation factor 1 delta): S70; S40
- EEF2K (eukaryotic elongation factor 2 kinase): S72
- EIF3H (eukaryotic translation initiation factor 3 subunit H): S290
- EIF5 (eukaryotic translation initiation factor 5): S10
- EIF6 (eukaryotic translation initiation factor 6): S6
- EPRS1 (glutamyl-prolyl-tRNA synthetase 1): S891; S330
- EPS15L1 (epidermal growth factor receptor pathway substrate 15 like 1): S374
- ERCC5 (ERCC excision repair 5, endonuclease): S382
- FASN (fatty acid synthase): S1997; T1999
- FKBP15 (FKBP prolyl isomerase family member 15): S1152
- G3BP1 (G3BP stress granule assembly factor 1): S67
- GALK1 (galactokinase 1): S230
- GANAB (glucosidase II alpha subunit): S916
- GBE1 (1,4-alpha-glucan branching enzyme 1): S75
- GFPT1 (glutamine--fructose-6-phosphate transaminase 1): S243
- GLRX3 (glutaredoxin 3): S117
- GOLGA3 (golgin A3): S465
- GPHN (gephyrin): S262
- GPS1 (G protein pathway suppressor 1): S236; S470
- GSPT1 (G1 to S phase transition 1): S62
- GSTO1 (glutathione S-transferase omega 1): S13; S8
- H7BZJ3: S1
- HDAC1 (histone deacetylase 1): S434
- HDGF (heparin binding growth factor): S83
- HNRNPA2B1 (heterogeneous nuclear ribonucleoprotein A2/B1): S231
- HNRNPA3 (heterogeneous nuclear ribonucleoprotein A3): S328; S333
- HNRNPH1 (heterogeneous nuclear ribonucleoprotein H1): S54
- HNRNPK (heterogeneous nuclear ribonucleoprotein K): T39
- HNRNPL (heterogeneous nuclear ribonucleoprotein L): S544
- HSD17B7 (hydroxysteroid 17-beta dehydrogenase 7): S302
- HSP90AB1 (heat shock protein 90 alpha family class B member 1): S164
- HSPA4 (heat shock protein family A (Hsp70) member 4): S647
- HSPA9 (heat shock protein family A (Hsp70) member 9): S148
- KLC2 (kinesin light chain 2): S351
- KPNA2 (karyopherin subunit alpha 2): S55
- KRT18 (keratin 18): S18
- LIMCH1 (LIM and calponin homology domains 1): S48
- MAP3K2 (mitogen-activated protein kinase kinase kinase 2): S239
- MAT2B (methionine adenosyltransferase 2 non-catalytic beta subunit): S9
- MATR3 (matrin 3): S211
- MCM2 (minichromosome maintenance complex component 2): S229
- MCM6 (minichromosome maintenance complex component 6): S271
- MCM7 (minichromosome maintenance complex component 7): S678
- MCMBP (minichromosome maintenance complex binding protein): S193
- MKI67 (marker of proliferation Ki-67): S648
- MTHFD1 (methylenetetrahydrofolate dehydrogenase, cyclohydrolase and formyltetrahydrofolate synthetase 1): S490
- MTUS1 (microtubule associated scaffold protein 1): S1205; S1170
- NDRG1 (N-myc downstream regulated 1): S251
- NDRG3 (NDRG family member 3): S245; S246
- NEK9 (NIMA related kinase 9): S332
- NELFE (negative elongation factor complex member E): S131
- NHSL3 (NHS like 3): S161; T162
- NMD3 (NMD3 ribosome export adaptor): S462
- NSF (N-ethylmaleimide sensitive factor, vesicle fusing ATPase): S207
- NSFL1C (NSFL1 cofactor): T73
- NUCB1 (nucleobindin 1): S369
- NUDCD1 (NudC domain containing 1): S373
- NUP214 (nucleoporin 214): S781
- OFD1 (OFD1 centriole and centriolar satellite protein): S859
- PALLD (palladin, cytoskeletal associated protein): S1352
- PARD3 (par-3 family cell polarity regulator): S962
- PDE12 (phosphodiesterase 12): S98
- PFAS (phosphoribosylformylglycinamidine synthase): T216
- PHAX (phosphorylated adaptor for RNA export): S149
- PIKFYVE (phosphoinositide kinase, FYVE-type zinc finger containing): S307
- PKM (pyruvate kinase M1/2): S346
- PLCG1 (phospholipase C gamma 1): S1233
- PLOD2 (procollagen-lysine,2-oxoglutarate 5-dioxygenase 2): S600
- PPIA (peptidylprolyl isomerase A): S51
- PRKAR2A (protein kinase cAMP-dependent type II regulatory subunit alpha): S58
- PSAT1 (phosphoserine aminotransferase 1): S344
- PSMG1 (proteasome assembly chaperone 1): S159
- PUM1 (pumilio RNA binding family member 1): S683
- Q58FF6: S34
- RALGAPA1 (Ral GTPase activating protein catalytic subunit alpha 1): S843
- RBM3 (RNA binding motif protein 3): S147
- RBM39 (RNA binding motif protein 39): S311
- RPL28 (ribosomal protein L28): T89
- SEC22B (SEC22 homolog B, vesicle trafficking protein): S137
- SEPHS1 (selenophosphate synthetase 1): S6
- SERBP1 (SERPINE1 mRNA binding protein 1): S202
- SLK (STE20 like kinase): S340
- SND1 (staphylococcal nuclease and tudor domain containing 1): S150
- SNTB2 (syntrophin beta 2): S395
- SNX3 (sorting nexin 3): S72
- SPAST (spastin): S7
- SQSTM1 (sequestosome 1): S24
- SRSF3 (serine and arginine rich splicing factor 3): S5
- STXBP1 (syntaxin binding protein 1): S507
- TARS1 (threonyl-tRNA synthetase 1): S702
- TAX1BP3 (Tax1 binding protein 3): S61
- TBC1D5 (TBC1 domain family member 5): S730
- TBCE (tubulin folding cofactor E): S459
- TKFC (triokinase and FMN cyclase): S545
- TLE3 (TLE family member 3, transcriptional corepressor): S197
- TMX1 (thioredoxin related transmembrane protein 1): S270
- TOPBP1 (DNA topoisomerase II binding protein 1): S998
- TRAP1 (TNF receptor associated protein 1): S308
- TRIM28 (tripartite motif containing 28): S479; T415
- TRIP12 (thyroid hormone receptor interactor 12): S784
- UBR4 (ubiquitin protein ligase E3 component n-recognin 4): S1752
- UCHL3 (ubiquitin C-terminal hydrolase L3): S128
- WARS1 (tryptophanyl-tRNA synthetase 1): S351
- XRN2 (5'-3' exoribonuclease 2): S602
- YAP1 (Yes1 associated transcriptional regulator): S349

Kinase: AURKC (aurora kinase C)
